Organism: Homo sapiens
Source: ChEA3 tissue library, pancreas
Content: genes co-expressed with the factor in samples of this tissue

Co-expressed genes (300):
CBFA2T2, SLC4A8, TTC3, PPP1R9A, KLHL3, RAP1GAP2, PLXNC1, CSRNP3, CHD6, MCF2L, PDXDC1, PDE3B, HECTD4, RALGPS1, MAN1A1, ADGRG2, PTPRT, DOP1B, CNTN4, FAR2P2, UNC13B, FRRS1L, TMEM63C, TP53BP1, ARFGEF3,
CACNA2D2, C14orf132, PDE4DIP, ABAT, TMEM164, SMARCA2, TMEM132B, AP3B2, ATP9A, DSP, MSI2, ARHGEF9, GPR148, CHST9, BACE1, SEZ6L, KIF5C, ACACB, ADCY1, DDX17, ST8SIA3, NCAM1, TRIM2, ELAPOR1, GLS,
RASA4, HEPACAM2, GPR119, MON2, KCTD12, MTMR7, ARRDC4, CYP4V2, NRXN1, ARNT2, ZNF618, GTF2I, TMOD2, SPG11, FRY, RBM6, UTP14C, GCH1, PAK3, SLC6A4, KANK1, GLG1, ENTPD4, DMXL2, CACNA1D,
CELF3, PREPL, TSPYL3, NR2C2, RTL5, RAB3B, GRIA2, A1CF, MOB1B, HOOK1, GIPR, NEO1, SLC7A2, TCAF1, NRCAM, DNAJC18, NEUROD1, TBL1X, RP11-407N17.3, LONP2, KCNH8, TNKS, DIRAS2, RIMBP2, TMEM178B,
SLC16A12, PDZD2, TTLL6, PARM1, PPIP5K1, PGPEP1, MAP3K15, TMED8, FNDC3A, CCDC162P, SLC30A8, UNC79, CACNA2D1, CHRNB2, RAPGEF4, DZIP3, CADPS, FSTL5, PLCXD3, ADGRG5, SSTR2, GNAO1, MEIS2, SIK2, DACH1,
RAB3C, ABCC8, UNC13A, SLC7A8, ANGEL1, CAMK2N1, XKR7, PLPPR1, NSG2, SEMA5A, TMEM260, RAB3IP, NOL4, KAT6B, PATJ, SENP7, KIF3A, SVOP, ENPP2, VWA5B2, GRK3, CLSTN2, ZNF154, FNBP1L, ATP8B2,
B3GALT2, ROBO2, HS6ST3, TRIP11, ERO1B, NPHS1, NFASC, SUOX, GALNT13, EPM2AIP1, TENM4, KL, NBEA, UBXN4, CD200, ZNF135, RASSF6, CNTN1, CXXC4, ARMCX4, SLC38A4, DOCK3, RBM5, EPB41L3, MYT1,
G6PC2, KIDINS220, RCAN3, ZDHHC21, TBCK, PI4KA, ATP6V0A1, KCNH6, RASGRF1, USP41P, SETD5, CCDC186, CH17-472G23.4, ABCA5, ZSWIM5, PTPRN2, SEC31A, TMEM130, VWA5A, MLXIPL, SYP, HOOK3, NAV1, NEURL1, SKIC3,
CEP126, SLC29A4, CDC42BPA, ACVR1C, PGR, ANKH, LRCH2, SCN3A, SNX29, SV2A, FGD4, SECISBP2, ZMYM2, GRIPAP1, PLXNA2, SYT7, PNMA8A, SLC4A10, BTBD3, SSTR3, APPL2, PPM1K, TMEM236, FAP, POGZ,
CTA-246H3.8, CERKL, SYNJ2BP, KCNT2, SCAI, DLG4, KCNB2, PROX1, AACS, ZNF827, ESRRG, RALGAPA2, SLIT1, SIM1, CACNA1C, APC, GCNT1, ASXL3, RAB9B, SLC16A9, ARMCX3, SPTSSB, FBXW8, SORT1, SOX6,
MATCAP1, CERS6, LCORL, PCSK2, SGPP2, KIAA0319L, ETV1, SERPINA10, RP11-586D19.1, KCNJ11, INPP4A, TSC1, GIGYF2, ZNF33A, TTC39A, USP9X, PDE8B, CLCN4, USH1C, C2CD5, GFOD2, ITPR1, HLCS, SLC25A53, CD46,
GPR173, SCAPER, SEC14L6, PPM1L, PLPPR4, PABPC5, SDK1, TNR, PDZK1, KLHL42, PEG3, ZNF37A, IRX2, VPS53, CELSR3, ARL10, PLCB4, MGAM2, BBX, ACLY, CERT1, CDO1, KCNK16, KIF21A, PHKA2

Transcription factor: ZKSCAN1 (zinc finger with KRAB and SCAN domains 1)
